Disease: non-syndromic X-linked intellectual disability 63
Species: Xenopus laevis
Database: Alliance of Genome Resources disease annotations
Description: A non-syndromic X-linked intellectual disability characterized by moderate to severe nonprogressive intellectual disability in males and moderate intellectual disability to normal intelligence in females that has material basis in heterozygous mutation in the ACSL4 gene on chromosome Xq23.
Identifier: DOID:0112050
Synonyms: ACSL4-RELATED CONDITION; ACSL4-related intellectual disability; INTELLECTUAL DISABILITY, X-LINKED 63; MRX63; MRX68; XLID63
Parent terms: is a non-syndromic X-linked intellectual disability; is a X-linked dominant disease
Evidence codes: IEA electronic annotation

Associated genes (2):
- acsl4.L (acyl-CoA synthetase long-chain family member 4 L homeolog): implicated via orthology, IEA based on ACSL4 (Hsa)
- acsl4.S (acyl-CoA synthetase long-chain family member 4 S homeolog): implicated via orthology, IEA based on ACSL4 (Hsa)
